Transcription factor: JUN (Jun proto-oncogene, AP-1 transcription factor subunit)
Species: Homo sapiens
Database: DoRothEA
Confidence scale: A (highest, curated) to E (lowest, predicted from motifs or co-expression)

Confidence A, negative mode of regulation (9):
CDKN1A, CYP19A1, IL2, LBP, MYC, NQO1, PGR, TP53, VEGFA

Confidence A, positive mode of regulation (112):
- PENK (proenkephalin)
- NTS (neurotensin)
- NAT1 (N-acetyltransferase 1)
- GNRHR (gonadotropin releasing hormone receptor)
- PLAUR (plasminogen activator, urokinase receptor)
- PPARA (peroxisome proliferator activated receptor alpha)
- IL5 (interleukin 5)
- IL6 (interleukin 6)
- TXN (thioredoxin)
- VDR (vitamin D receptor)
- TNFRSF10A (TNF receptor superfamily member 10a)
- MMP12 (matrix metallopeptidase 12)
- SELE (selectin E)
- TNC (tenascin C)
- MAT2A (methionine adenosyltransferase 2A)
- RUNX2 (RUNX family transcription factor 2)
- NPY (neuropeptide Y)
- CD82 (CD82 molecule)
- PDHA1 (pyruvate dehydrogenase E1 subunit alpha 1)
- CD44 (CD44 molecule (IN blood group))
- GJA1 (gap junction protein alpha 1)
- SPRR3 (small proline rich protein 3)
- CTSL (cathepsin L)
- ICAM1 (intercellular adhesion molecule 1)
- FASLG (Fas ligand)
- EDN1 (endothelin 1)
- NOS2 (nitric oxide synthase 2)
- MMP7 (matrix metallopeptidase 7)
- CCND2 (cyclin D2)
- TFF1 (trefoil factor 1)
- FOS (Fos proto-oncogene, AP-1 transcription factor subunit)
- VEGFD (vascular endothelial growth factor D)
- ITGAX (integrin subunit alpha X)
- FOSL1 (FOS like 1, AP-1 transcription factor subunit)
- TIMP2 (TIMP metallopeptidase inhibitor 2)
- NOX5 (NADPH oxidase 5)
- EGFR (epidermal growth factor receptor)
- RHOB (ras homolog family member B)
- IL1B (interleukin 1 beta)
- PTGS2 (prostaglandin-endoperoxide synthase 2)
- HEY1 (hes related family bHLH transcription factor with YRPW motif 1)
- ETS1 (ETS proto-oncogene 1, transcription factor)
- CCND1 (cyclin D1)
- TFPI2 (tissue factor pathway inhibitor 2)
- MYB (MYB proto-oncogene, transcription factor)
- APP (amyloid beta precursor protein)
- GCLC (glutamate-cysteine ligase catalytic subunit)
- UGT2B15 (UDP glucuronosyltransferase family 2 member B15)
- F3 (coagulation factor III, tissue factor)
- IL24 (interleukin 24)
- ETS2 (ETS proto-oncogene 2, transcription factor)
- RELB (RELB proto-oncogene, NF-kB subunit)
- EZR (ezrin)
- PLA2G4A (phospholipase A2 group IVA)
- FAS (Fas cell surface death receptor)
- CHGA (chromogranin A)
- CREM (cAMP responsive element modulator)
- PTX3 (pentraxin 3)
- MMP13 (matrix metallopeptidase 13)
- OXTR (oxytocin receptor)
- SMAD7 (SMAD family member 7)
- PLAT (plasminogen activator, tissue type)
- IGF1 (insulin like growth factor 1)
- CYP11A1 (cytochrome P450 family 11 subfamily A member 1)
- CCL2 (C-C motif chemokine ligand 2)
- ABCB1 (ATP binding cassette subfamily B member 1)
- BRCA1 (BRCA1 DNA repair associated)
- SPP1 (secreted phosphoprotein 1)
- SERPINE1 (serpin family E member 1)
- REN (renin)
- IL5RA (interleukin 5 receptor subunit alpha)
- CYP2J2 (cytochrome P450 family 2 subfamily J member 2)
- NFKB2 (nuclear factor kappa B subunit 2)
- ATF3 (activating transcription factor 3)
- SPRR1A (small proline rich protein 1A)
- STMN1 (stathmin 1)
- NR3C1 (nuclear receptor subfamily 3 group C member 1)
- SPRR1B (small proline rich protein 1B)
- PPARD (peroxisome proliferator activated receptor delta)
- TGFB1 (transforming growth factor beta 1)
- CCL5 (C-C motif chemokine ligand 5)
- SPI1 (Spi-1 proto-oncogene)
- IL12B (interleukin 12B)
- MMP3 (matrix metallopeptidase 3)
- DDIT3 (DNA damage inducible transcript 3)
- CXCL8 (C-X-C motif chemokine ligand 8)
- ELN (elastin)
- VIM (vimentin)
- IVL (involucrin)
- MMP1 (matrix metallopeptidase 1)
- TNF (tumor necrosis factor)
- IFNG (interferon gamma)
- ACTA1 (actin alpha 1, skeletal muscle)
- VCAM1 (vascular cell adhesion molecule 1)
- MMP2 (matrix metallopeptidase 2)
- RARB (retinoic acid receptor beta)
- NTRK1 (neurotrophic receptor tyrosine kinase 1)
- IL1A (interleukin 1 alpha)
- IL12A (interleukin 12A)
- MGP (matrix Gla protein)
- IFNB1 (interferon beta 1)
- CSTA (cystatin A)
- BATF3 (basic leucine zipper ATF-like transcription factor 3)
- CCL4 (C-C motif chemokine ligand 4)
- IER5 (immediate early response 5)
- BDKRB1 (bradykinin receptor B1)
- CSF2 (colony stimulating factor 2)
- MMP9 (matrix metallopeptidase 9)
- NGF (nerve growth factor)
- POLD2 (DNA polymerase delta 2, accessory subunit)
- PTN (pleiotrophin)
- KRT16 (keratin 16)
